Organism: Homo sapiens
Source: Enrichr library Reactome Pathways 2024
Set type: genes taking part in a curated pathway
Resource: https://reactome.org/download-data

Genes (10):
- CANX (calnexin)
- CALR (calreticulin)
- PBRM1 (polybromo 1)
- NS
- M
- XK (X-linked Kx blood group antigen, Kell and VPS13A binding protein)
- BLOC1S6 (biogenesis of lysosomal organelles complex 1 subunit 6)
- HA
- PB2
- PNP (purine nucleoside phosphorylase)

Gene set: Virus Assembly And Release
